# protein-glutamic acid ligase activity, elongating

Organism: Rattus norvegicus
Source: Gene Ontology annotations
Aspect: molecular function
Evidence codes: IEA electronic annotation; ISO sequence orthology; ISS sequence or structural similarity

Catalytic reaction :(L-glutamyl)n-L-gamma-glutamyl-L-glutamyl-[protein] + ATP + L-glutamate = (L-glutamyl)n+1-L-gamma-glutamyl-L-glutamyl-[protein] + ADP + H+ + phosphate.

Genes annotated directly (2):
- Ttll1 (TTL family tubulin polyglutamylase complex subunit L1): enables, ISS; IEA
- Ttll9 (tubulin tyrosine ligase like 9): enables, ISS; IEA

Genes annotated directly: enables, ISO (5):
- Ttll11 (tubulin tyrosine ligase like 11)
- Ttll13 (tubulin tyrosine ligase like 13)
- Ttll5 (tubulin tyrosine ligase like 5)
- Ttll6 (tubulin tyrosine ligase like 6)
- Ttll7 (tubulin tyrosine ligase like 7)

Identifier: GO:0106438
Parent terms: is a protein-glutamic acid ligase activity
